# Central Nervous System

Organism: Homo sapiens
Source: Enrichr library PhenGenI Association 2021
Set type: genes mapped to variants associated with a trait
Resource: https://www.ncbi.nlm.nih.gov/gap/phegeni

Genes (15):
ADORA2B, ANKRD7, CYRIA, DENND2B, E2F7, ERCC6L2-AS1, GCNT2, LDHBP3, LOC101927078, LOC102724784, MEIS3P1, NAV3, PCBP2P3, PSMA7P1, ZFYVE9P2
